GO term: carnitine transport
Species: Rattus norvegicus
Database: Gene Ontology annotations
Description: The directed movement of carnitine into, out of or within a cell, or between cells, by means of some agent such as a transporter or pore. Carnitine is a compound that participates in the transfer of acyl groups across the inner mitochondrial membrane.
Identifier: GO:0015879
Synonyms: vitamin Bt transport
Parent terms: is a amino-acid betaine transport
Child terms with annotated genes: (R)-carnitine transport (3); carnitine transmembrane transport (9)
Aspect: biological process
Evidence codes: IDA direct assay; IEA electronic annotation; IMP mutant phenotype; ISO sequence orthology; ISS sequence or structural similarity

Genes annotated directly (4):
- Slc22a4 (solute carrier family 22 member 4): acts upstream of or within, ISO | involved in, IEA
- Slc22a5 (solute carrier family 22 member 5): acts upstream of or within, ISO | involved in, IDA PMID:10636865; IDA PMID:12644265; IDA PMID:15923388; IMP PMID:16322553; 3 more
- Slc22a21 (solute carrier family 22 (organic cation transporter), member 21): acts upstream of or within, ISO
- Slc22a16 (solute carrier family 22 member 16): acts upstream of or within, ISO | involved in, ISO

Shown not to apply (1):
- Slc25a29 (solute carrier family 25 member 29): involved in, ISS; ISO

Further genes annotated to more specific terms (5):
Slc22a1, Pdzk1, Slc16a9, Slc25a20, Slc6a14
